Rauch-Steindl syndrome
Homo sapiens, Orphanet rare diseases and associated genes

Identifier: ORPHA:659642
Parent terms: is a Syndrome with microcephaly as a major feature; is a Malformation syndrome with short stature; is a Multiple congenital anomalies/dysmorphic syndrome-intellectual disability; is a Genetic multiple congenital anomalies/dysmorphic syndrome-intellectual disability; is a Genetic malformation syndrome with short stature

Associated genes (1):
- NSD2 (nuclear receptor binding SET domain protein 2): disease-causing germline mutation(s) (loss of function), PMID:33941880
